ZNF235 (zinc finger protein 235)
Homo sapiens, DoRothEA, low-confidence levels D and E

Confidence scale: A (highest, curated) to E (lowest, predicted from motifs or co-expression)

Confidence E, positive mode of regulation (44):
ADPGK C2CD5 CARD8 CDK13 CLK4 DMTF1 EXO5 GPS2 KCNAB3 KMT5B PCMTD2 PRPF39 S100PBP SANBR SAXO6 SDR39U1 SNX15 SYNJ2BP TNRC6A ZFP14 ZFP90 ZNF175 ZNF182 ZNF211 ZNF225
ZNF233 ZNF234 ZNF30 ZNF354C ZNF37A ZNF45 ZNF461 ZNF527 ZNF547 ZNF549 ZNF559 ZNF585B ZNF607 ZNF641 ZNF674 ZNF701 ZNF75A ZNF789 ZSCAN30
